# positive regulation of Fc receptor mediated stimulatory signaling pathway

Organism: Macaca mulatta
Source: Gene Ontology annotations
Aspect: biological process
Evidence codes: IBA biological aspect of ancestor; IEA electronic annotation

Any process that increases the rate, frequency or extent of the Fc receptor mediated stimulatory signaling pathway.

Genes annotated directly (2):
- PTPRC (protein tyrosine phosphatase receptor type C): involved in, IEA
- CD226 (CD226 molecule): involved in, IBA; IEA

Further genes annotated to more specific terms (1):
- APPL2 (adaptor protein, phosphotyrosine interacting with PH domain and leucine zipper 2)

Identifier: GO:0060369
Synonyms: positive regulation of Fc receptor mediated stimulatory signalling pathway
Parent terms: is a positive regulation of signal transduction; is a positive regulation of immune response; is a regulation of Fc receptor mediated stimulatory signaling pathway
Regulates: positively regulates Fc receptor mediated stimulatory signaling pathway
Child terms with annotated genes: positive regulation of Fc-gamma receptor signaling pathway involved in phagocytosis (1)
